# histone H4K20me methyltransferase activity

Organism: Bos taurus
Source: Gene Ontology annotations
Aspect: molecular function
Evidence codes: IEA electronic annotation; ISS sequence or structural similarity

Catalysis of the reaction: N(6)-methyl-L-lysyl(20)-[histone H4] + S-adenosyl-L-methionine = H+ + N(6),N(6)-dimethyl-L-lysyl(20)-[histone H4] + S-adenosyl-L-homocysteine. This reaction is the addition of a methyl group to the monomethylated lysine residue at position 20 of histone H4, producing H4K20me2.

Genes annotated directly (1):
- KMT5B (lysine methyltransferase 5B): enables, IEA; ISS

Genes annotated directly: enables, IEA (5):
- PRDM9 (PR domain containing 9)
- KMT5C (lysine methyltransferase 5C)
- G3X834
- A0AAA9SSU7
- TP53BP1 (tumor protein p53 binding protein 1)

Identifier: GO:0140941
Synonyms: histone H4 methyl lysine(20) N-methyltransferase activity (H4-K20 specific); histone H4K20me methylase activity
Parent terms: is a histone H4K20 methyltransferase activity
